Disease: X-linked Alport syndrome
Species: Homo sapiens
Database: Orphanet rare diseases and associated genes
Identifier: ORPHA:88917
Parent terms: is a Alport syndrome

Associated genes (1):
- COL4A5 (collagen type IV alpha 5 chain): disease-causing germline mutation(s), PMID:20301386
